SLC39A13 (Homo sapiens): relations recorded in curated interaction databases

SLC39A13 interacts with CD40 (IntAct/BioGRID) [PMID 32296183]; CREB3 (BioGRID) [PMID 21516116]; F2RL1 (IntAct/BioGRID) [PMID 28298427]; KIR2DL4 (BioGRID) [PMID 33961781]; MAPK8IP2 (IntAct/BioGRID) [PMID 25814554]; OPRM1 (IntAct/BioGRID) [PMID 28298427]; PGRMC2 (IntAct/BioGRID) [PMID 32296183]; REL (IntAct/BioGRID) [PMID 25416956]; RIGI (BioGRID) [PMID 32513696]; SLC16A2 (BioGRID) [PMID 32296183]; TCF4 (IntAct/BioGRID) [PMID 25416956]; TGOLN2 (BioGRID) [PMID 35696571].